# regulation of P-type sodium:potassium-exchanging transporter activity (GO:1903406)

Organism: Rattus norvegicus
Source: miEAA, GO Annotations indirect mature

microRNAs (1):
rno-miR-151-5p
